Organism: Homo sapiens
Source: Harmonizome dataset Pathway Commons Protein-Protein Interactions
Set type: interacting protein
Association: protein-protein associations from low-throughput or high-throughput protein-protein interaction data
Measurement: association by data aggregation

Genes (12):
- ACACA (acetyl-CoA carboxylase alpha)
- ACACB (acetyl-CoA carboxylase beta)
- DDX52 (DExD-box helicase 52)
- MCCC1 (methylcrotonyl-CoA carboxylase subunit 1)
- MCCC2 (methylcrotonyl-CoA carboxylase subunit 2)
- NRF1 (nuclear respiratory factor 1)
- PC (pyruvate carboxylase)
- PCCA (propionyl-CoA carboxylase subunit alpha)
- PCCB (propionyl-CoA carboxylase subunit beta)
- POT1 (protection of telomeres 1)
- SNX27 (sorting nexin 27)
- UBC (ubiquitin C)

Gene list: HLCS
holocarboxylase synthetase (biotin-(proprionyl-CoA-carboxylase (ATP-hydrolysing)) ligase). This gene encodes an enzyme that catalyzes the binding of biotin to carboxylases and histones. The protein plays an important role in gluconeogenesis, fatty acid synthesis and branched chain amino acid catabolism. Defects in this gene are the cause of holocarboxylase synthetase deficiency. Multiple alternatively spliced variants, encoding the same protein, have been identified.[provided by RefSeq, Jun 2011] (NCBI Entrez Gene Database, 3141)
Link: http://www.ncbi.nlm.nih.gov/gene/3141
